microRNA set: PYM1
Species: Homo sapiens
Database: miEAA, miRTarBase mature

microRNAs (1):
hsa-miR-21-5p
